# negative regulation of cardiac myofibril assembly

Organism: Sus scrofa
Source: Gene Ontology annotations
Aspect: biological process
Evidence codes: IEA electronic annotation

Any process that stops, prevents or reduces the frequency, rate or extent of cardiac myofibril assembly.

Genes annotated directly (1):
- SMAD4 (SMAD family member 4): involved in, IEA

Identifier: GO:1905305
Synonyms: down regulation of cardiac myofibril assembly; down regulation of cardiac myofibril development; down regulation of cardiac myofibril morphogenesis; down-regulation of cardiac myofibril assembly; down-regulation of cardiac myofibril development; down-regulation of cardiac myofibril morphogenesis
Parent terms: is a negative regulation of cytoskeleton organization; is a negative regulation of organelle assembly; is a negative regulation of supramolecular fiber organization; is a regulation of cardiac myofibril assembly; is a negative regulation of cardiac muscle cell differentiation
Regulates: negatively regulates cardiac myofibril assembly
